Set: dna synthesis involved in dna repair
Species: Homo sapiens
Database: Harmonizome dataset GO Biological Process Annotations
Description: Synthesis of DNA that proceeds from the broken 3' single-strand DNA end uses the homologous intact duplex as the template. (Gene Ontology, GO_0000731)
Link: http://amigo.geneontology.org/amigo/term/GO:0000731
Set type: biological process
Association: gene-biological process associations from curated gene annotations
Measurement: association by literature curation

Genes (13):
CDKN2D POLA1 POLD1 POLD3 POLE POLH RFC3 SIRT1 SPATA22 SYCP1 TEX12 WRN WRNIP1
